Hypoplastic philtrum
Homo sapiens, Human Phenotype Ontology gene annotations

Underdevelopment of the philtrum.

Identifier: HP:0005326
Synonyms: Small philtrum
Parent terms: is a Abnormality of the philtrum

Genes with this phenotype in their diseases (6):
- ATRX (ATRX chromatin remodeler): intellectual disability-hypotonic facies syndrome, X-linked, 1 (OMIM:309580)
- BCKDK (branched chain keto acid dehydrogenase kinase): branched-chain keto acid dehydrogenase kinase deficiency (OMIM:614923, 2/21)
- CTCF (CCCTC-binding factor): CTCF-related neurodevelopmental disorder (OMIM:615502, 1/46)
- EXT2 (exostosin glycosyltransferase 2): seizures-scoliosis-macrocephaly syndrome (OMIM:616682)
- MAP1B (microtubule associated protein 1B): periventricular nodular heterotopia 9 (OMIM:618918, 1/1)
- PDCD6IP (programmed cell death 6 interacting protein): microcephaly 29, primary, autosomal recessive (OMIM:620047, 1/2)
